Organism: Rattus norvegicus
Source: miEAA, GO Annotations indirect mature

microRNAs (3):
rno-miR-18a-5p, rno-let-7a-5p, rno-miR-203a-3p

microRNA set: ovulation (GO:0030728)
